Organism: Homo sapiens
Source: Harmonizome dataset GO Molecular Function Annotations
Set type: molecular function
Association: gene-molecular function associations from curated gene annotations
Measurement: association by literature curation

Genes (19):
AGO1, AGO2, CCAR2, CDC73, CTR9, ELP1, ELP2, ELP3, ELP4, PAF1, PCF11, RECQL5, RPRD1B, RTRAF, SMYD2, SMYD3, UVSSA, WAC, ZNF326

Gene list: rna polymerase ii core binding
Interacting selectively and non-covalently with RNA polymerase II core enzyme, a multisubunit eukaryotic nuclear RNA polymerase typically composed of twelve subunits. (Gene Ontology, GO_0000993)
Link: http://amigo.geneontology.org/amigo/term/GO:0000993
